# epithelial cell morphogenesis

Organism: Homo sapiens
Source: Harmonizome dataset GO Biological Process Annotations 2025
Set type: biological process
Association: gene-biological process associations from curated gene annotations
Measurement: association by literature curation

The change in form that occurs when an epithelial cell progresses from its initial formation to its mature state. (Gene Ontology, GO_0003382)

Genes (18):
- ADAM7 (ADAM metallopeptidase domain 7)
- AMOTL2 (angiomotin like 2)
- CCDC88C (coiled-coil and HOOK domain protein 88C)
- CDH5 (cadherin 5)
- CLDN3 (claudin 3)
- CNKSR3 (CNKSR family member 3)
- COL18A1 (collagen type XVIII alpha 1 chain)
- DACT2 (dishevelled binding antagonist of beta catenin 2)
- GRHL2 (grainyhead like transcription factor 2)
- LUZP1 (leucine zipper protein 1)
- PKHD1 (PKHD1 ciliary IPT domain containing fibrocystin/polyductin)
- POF1B (POF1B actin binding protein)
- RAB25 (RAB25, member RAS oncogene family)
- RILPL1 (Rab interacting lysosomal protein like 1)
- RILPL2 (Rab interacting lysosomal protein like 2)
- SIPA1L3 (signal induced proliferation associated 1 like 3)
- SLTM (SAFB like transcription modulator)
- STC1 (stanniocalcin 1)

Link: http://amigo.geneontology.org/amigo/term/GO:0003382
